Protein Synthesis: Proline
Rattus norvegicus, PathWhiz, Enrichment Map gene sets

Identifier: PW113695
Note: members projected from human orthologs

Genes (61):
- Eprs1 (glutamyl-prolyl-tRNA synthetase 1)
- Fau (FAU ubiquitin like and ribosomal protein S30 fusion)
- LOC100360522 (ribosomal protein P1-like)
- Rack1 (receptor for activated C kinase 1)
- Rpl10 (ribosomal protein L10)
- Rpl11 (ribosomal protein L11)
- Rpl13 (ribosomal protein L13)
- Rpl13a (ribosomal protein L13A)
- Rpl14 (ribosomal protein L14)
- Rpl15 (ribosomal protein L15)
- Rpl17 (ribosomal protein L17)
- Rpl18 (ribosomal protein L18)
- Rpl18a (ribosomal protein L18A)
- Rpl19 (ribosomal protein L19)
- Rpl22 (ribosomal protein L22)
- Rpl23 (ribosomal protein L23)
- Rpl23a (ribosomal protein L23A)
- Rpl24 (ribosomal protein L24)
- Rpl26 (ribosomal protein L26)
- Rpl27 (ribosomal protein L27)
- Rpl27a (ribosomal protein L27A)
- Rpl28 (ribosomal protein L28)
- Rpl3 (ribosomal protein L3)
- Rpl30 (ribosomal protein L30)
- Rpl31 (ribosomal protein L31)
- Rpl32 (ribosomal protein L32)
- Rpl34 (ribosomal protein L34)
- Rpl35 (ribosomal protein L35)
- Rpl35a (ribosomal protein L35A)
- Rpl37 (ribosomal protein L37)
- Rpl39 (ribosomal protein L39)
- Rpl4 (ribosomal protein L4)
- Rpl7 (ribosomal protein L7)
- Rpl8l1 (ribosomal protein L8 like 1)
- Rplp0 (ribosomal protein lateral stalk subunit P0)
- Rplp2 (ribosomal protein lateral stalk subunit P2)
- Rps10 (ribosomal protein S10)
- Rps11 (ribosomal protein S11)
- Rps12 (ribosomal protein S12)
- Rps14 (ribosomal protein S14)
- Rps15a (ribosomal protein S15a)
- Rps16l1 (ribosomal protein S16 like 1)
- Rps17l2 (ribosomal protein S17 like 2)
- Rps18l1 (ribosomal protein S18-like 1)
- Rps19 (ribosomal protein S19)
- Rps2 (ribosomal protein S2)
- Rps20l2 (ribosomal protein S20 like 2)
- Rps21 (ribosomal protein S21)
- Rps23 (ribosomal protein S23)
- Rps25 (ribosomal protein s25)
- Rps26 (ribosomal protein S26)
- Rps27 (ribosomal protein S27)
- Rps29 (ribosomal protein S29)
- Rps3 (ribosomal protein S3)
- Rps3a (ribosomal protein S3a)
- Rps5 (ribosomal protein S5)
- Rps6 (ribosomal protein S6)
- Rps7 (ribosomal protein S7)
- Rps8 (ribosomal protein S8)
- Rpsa (ribosomal protein SA)
- Uba52 (ubiquitin A-52 residue ribosomal protein fusion product 1)
